HINFP (histone H4 transcription factor)
Homo sapiens, ChEA3 tissue library, endocrine glands

Content: genes co-expressed with the factor in samples of this tissue

Co-expressed genes (300):
PAQR8, SLC13A5, ZNF280B, NEUROD1, ZC3H8, SOX11, ZNF333, INPP5F, ABHD18, DAAM1, MRPS23, SLC24A2, ALG9, RNF152, ZNF445, RP11-179A10.2, MTND4LP30, EFR3B, PTGR3, RP11-154D6.2, MTCO1P2, ARID3A, LRRK1, XPNPEP3, ZNF283,
DCUN1D3, MTCYBP5, ZNF3, SIX3, RP11-304C12.4, HNRNPDLP1, MED19, DGKB, AC092646.1, CARS1P1, CTD-2151A2.2, RAB28P3, DUX4L13, TFAP2D, MTND4P8, OR5AP1P, RP11-506B6.5, C5orf63, RP11-468N14.10, RP11-45J1.1, RP11-322A17.3, RP11-5O23.1, OR3B1P, RP11-642E20.3, RP11-474C8.3,
RPSAP34, RP11-1217F2.18, OR4C48P, OR4C2P, CTD-2613O8.1, AC006326.3, MESTP2, SLC16A14P1, AC152010.1, RP11-642E20.2, KRTAP4-2, RP11-351E7.2, RP11-355I22.8, AC062022.1, CTD-2197M16.1, RP3-474G15.1, AC037482.2, RP11-688D15.2, TAAR2, RP1-31B8.1, MTND1P33, RPS7P2, RP11-1137G4.5, AC012075.1, RP11-455J15.1,
OR51V1, MRGPRX4, OR1E3, RP4-800O15.3, EXTL2P1, METTL2A, OR6C75, RP11-167P22.5, APOOP2, KRTAP21-4P, RP11-101E19.7, AC110754.3, TAAR5, OR10U1P, FAM161A, OR52A1, RP11-361A21.3, BECN1P2, MTND6P17, LCE2D, RP11-702C7.2, NPAP1P7, PRDX4P1, OR4K17, DEFB121,
OR10J7P, SERPINB8P1, OR6K6, CRPP1, RP11-113D6.9, OR10J8P, RP11-321L2.3, HLFP1, CYLC1, DUSP21, RP11-228G3.1, CLPTM1LP1, OR5D15P, RP11-344G13.2, RPL9P15, RP4-775D17.1, RP11-157E21.3, RP1-43O17.2, GABRA3, OR6C71P, KRTAP9-2, IGLVIV-66-1, RP11-493E3.2, AP003385.2, RP3-450M14.1,
HCFC2P1, OR4E1, RP11-554D14.1, RP4-639J15.2, RP11-180I4.1, CPB1, IFNA2, OR5M8, AP006288.1, ANKLE2, MTCO1P49, CUL4AP1, OR5M9, CYP2C58P, RP11-618I10.2, OR51S1, FKBP4P7, OR4D2, OR1A2, OR51A6P, RP11-274E7.1, RP11-569H17.1, OR52E3P, OR5W2, FMO11P,
SIGLEC21P, IFNA6, KRTAP4-6, AGGF1P4, AK6P1, RP3-358H7.1, OR6X1, RP11-321E2.11, UGT2A3P7, OR4A9P, RP11-315O8.1, OR4K16P, RP11-384D10.1, ARAFP3, RP11-583F24.6, MTND4LP20, IGLVV-66, IGKV3OR2-5, RP13-177J6.4, DUX4L25, GS1-54N10.1, NDUFA5P7, OR7A18P, OR9G1, RP13-644M16.2,
UBQLN1P1, RP11-323C15.1, FRG2MP, AP000648.3, RP11-500M10.1, MRPS16P1, SAPCD2P2, OR4D11, SOCS5P1, LLPHP1, CTC-327F10.1, ZNF519P1, OR5M12P, NRBF2P1, RP11-589C21.1, REXO1L3P, OR51F1, OR5L2, RP4-666O22.3, RP11-12D5.6, RP11-118H4.3, OR10D5P, RP11-388E23.4, BECN2, BOD1P2,
RP11-925D8.3, MTND1P30, AC005178.1, H2BW1, RP11-533K11.1, OR5AL1, RP1-203C2.4, OR2G2, RP11-617O8.1, RP11-419N10.6, ARL2BPP6, ABC9-43961700F1.1, CTB-147N14.7, FXYD6P3, OPN1MW2, OR6C64P, RP11-143E21.1, RP11-432M8.15, RP11-646E18.3, TPRX1P1, FAM197Y1P, MTND1P31, IQCF6, OR6C70, RP3-393B19.1,
AC011753.6, CTD-2151A2.3, RP11-304C16.2, RP4-724P12.1, OR4Q2, SSU72L3, RP5-1024G6.9, MOB1AP2, U82671.8, RP11-12D5.4, RP11-432M8.17, RP11-33E15.1, RP11-567B20.2, RP11-699A7.1, AE000660.21, RPL30P16, RP11-72M10.5, OR4A3P, RP11-90K18.1, RP11-684B20.1, MTND4P18, RP5-1068H6.1, NANOGP3, OR6K4P, RPL5P21,
VN1R68P, CTC-320C6.1, AGGF1P9, KRTAP15-1, PPP1R1AP2, NOTCH2P1, OR7G2, AGGF1P7, RP11-767C4.1, CTD-2057J6.1, AC007064.29, RP11-421N10.1, FAM90A6P, KRTAP9-8, MED28P5, MED6P1, OR8H1, RP11-291O7.1, SOCS2P1, AC106901.1, RP11-378N18.1, RP11-126O22.3, OR51D1, KB-1582A10.1, KLF3P2,
OR5M14P, OR10AK1P, VN1R8P, OR51N1P, OR6U2P, KRTAP4-3, DUTP5, IGLVIV-53, AC114814.2, CNN2P11, HAUS8P1, OR7G15P, OR8K4P, RP11-1360M22.10, RP11-162D9.1, RP11-515C16.7, RP11-593F5.1, SRD5A1P1, SSX19P, LACTBL1, SLC4A1APP2, RP11-252O18.2, NR1H5P, MSRB1P1, RP13-313G19.2
